# DNA ADP-ribosylation

Organism: Homo sapiens
Source: Gene Ontology annotations
Aspect: biological process
Evidence codes: IDA direct assay; IEA electronic annotation

The covalent attachment of an ADP-ribosyl group to a residue in double-stranded DNA.

Genes annotated directly (3):
- PARP3 (poly(ADP-ribose) polymerase family member 3): involved in, IDA PMID:29361132; IEA
- PARP2 (poly(ADP-ribose) polymerase 2): involved in, IDA PMID:27471034; IEA
- PARP1 (poly(ADP-ribose) polymerase 1): involved in, IDA PMID:27471034; IEA

Identifier: GO:0030592
Parent terms: is a DNA modification
